Mediastinal B-Cell Lymphoma
Homo sapiens, Harmonizome dataset DisGeNET Gene-Disease Associations

Link: https://www.disgenet.org/browser/0/1/0/C1292754
Set type: disease
Association: gene-disease associations curated from genetic association studies
Measurement: genetic association by data aggregation from genome-wide association and other genetic association studies

Genes (66):
IL4, SOAT1, FOXP1, CKAP4, CGB5, EZH2, REL, CD200, FSCN1, IL3RA, KRT20, TNFAIP3, AKT1, SCT, IGH, MAL, CHRDL2, MEF2B, TCL1A, CD274, TP63, CIITA, NOS2, TNFRSF8, SOCS1,
RPE65, PIK3CD, MAOA, JCHAIN, AICDA, SLC22A2, JAK2, GATA3, NFKBIE, CARD11, PIK3CA, IL4R, BCL2A1, CD19, UVRAG, POU2F2, FUT4, STAT6, MYC, CGB3, TCL1B, PDCD1, CGB8, PDCD1LG2, PIK3CG,
KMT2A, IL4I1, PAX5, BORCS8-MEF2B, NFKB1, MS4A1, XPO1, CCND1, PIK3CB, CGA, BCL6, BCL2, NOS1, CD83, IL13, FCER2
